Disease: Severe congenital hypochromic anemia with ringed sideroblasts
Species: Homo sapiens
Database: Orphanet rare diseases and associated genes
Description: A very rare severe non-syndromic hypochromic anemia characterized by transfusion-dependent hypochromic, poorly regenerative anemia and iron overload, resembling non-syndromic sideroblastic anemia except for increased erythrocyte protoporphyrin levels.
Identifier: ORPHA:300298
Parent terms: is a Constitutional sideroblastic anemia; is a Constitutional anemia due to iron metabolism disorder

Associated genes (1):
- STEAP3 (STEAP3 metalloreductase): disease-causing germline mutation(s), PMID:22031863
